# Hematopoietic JURKAT BTO:0000661 Low coverage proteome bortezomib R2

Organism: Homo sapiens
Source: Enrichr library ProteomicsDB 2020
Set type: proteins with high abundance in a cell line or tissue by mass spectrometry
Resource: https://www.proteomicsdb.org/

Genes (167):
ACOT7, ACTG1, ACTR1A, ADA, ADAT1, AHDC1, ALYREF, ANP32A, ARHGAP31, ARHGAP39, ARHGDIB, ARHGEF6, BARD1, BCOR, BID, BOLA2B, CAPG, CAPZA1, CARHSP1, CASZ1, CBFA2T2, CCT2, CCT3, CCT4, CCT5,
CCT6A, CCT6B, CCT7, CCT8, CD7, CDK6, CFL1, CNBP, CORO1A, CRIP1, CSE1L, CSPP1, DAZAP1, DNAJA1, DUT, EIF1, EPC1, ETS1, EVI5, FAAP100, FBXO11, FCER1G, FKBP1A, FUS, G3BP1,
GAPDH, GLRX, GSTP1, GTF2IRD1, HAGH, HAT1, HINT1, HNRNPA1, HNRNPA2B1, HNRNPA3, HNRNPC, HNRNPD, HNRNPF, HNRNPH1, HNRNPK, HNRNPU, ITGB8, KDM6A, LARP6, LATS1, LCK, LCP1, LDHB, LEF1, LMTK2,
LSM1, LSM5, LYST, MANSC1, MATR3, MCM2, MIF, MOB1A, MTPN, NDEL1, NPM3, NUDT8, PABPC1, PAFAH1B3, PAICS, PAK2, PALM, PCBP1, PCBP2, PCNA, PFN1, PGK1, PHF12, PHF21A, PIN1,
PLXNA2, PNP, POLI, POP5, PPP2R1B, PRPF19, PSMA2, PSMB2, PSMB4, PTBP1, RAN, RANBP1, RBBP4, RBM3, RBM4, RCC2, REST, RGL2, RNASEH2C, RNF168, RPL36, RPL5, RPLP1, RPLP2, RPS12,
RPS27A, RPS5, RPS7, RUNX1, SATB1, SENP6, SH2D1A, SIK2, SNRPD3, SNRPF, SNX14, SREBF2, SRSF3, STARD13, STMN1, STMN2, SUMO2, TAF15, TBX3, TCF12, TCP1, TMSB4X, TNRC18, TNRC6C, TPCN1,
TRA2B, TRERF1, TRMT112, TTC21B, TUBB, TUBB8, TYMS, U2AF1, UBE2S, UPRT, UQCR11, USP40, WDR1, XRCC5, ZAP70, ZBTB2, ZC3HAV1L
